Organism: Candida dubliniensis CD36
Source: Gene Ontology annotations
Aspect: biological process
Evidence codes: IEA electronic annotation

Genes annotated directly (1):
- CD36_61230 (protein-S-isoprenylcysteine carboxyl O-methyltransferase): acts upstream of or within, IEA

GO term: peptide pheromone maturation
The generation of a mature, active peptide pheromone via processes unique to its processing and modification. An example of this process is found in Saccharomyces cerevisiae.
Identifier: GO:0007323
Synonyms: pheromone processing
Parent terms: is a protein maturation
